GTEx eQTL 2025
Organism: Homo sapiens
Source: Harmonizome
Significance values for all gene-SNP pairs testing likelihood that SNP affects gene expression

chr5_69309321_C_T_b38: CCDC125
  SNP on Chromosome 5 (Genotype Tissue Expression, rs6893648)
chr17_78538096_T_C_b38: DNAH17
  SNP on Chromosome 17 (Genotype Tissue Expression, rs6501228)
chr1_225409161_A_AAT_b38: LBR
  SNP on Chromosome 1 (Genotype Tissue Expression, rs377760889)
chr3_72974025_C_T_b38: GXYLT2
  SNP on Chromosome 3 (Genotype Tissue Expression, rs9830942)
chr8_142787698_C_T_b38: SLURP2, LYNX1
  SNP on Chromosome 8 (Genotype Tissue Expression, rs2572924)
chr12_8994973_G_A_b38: KLRG1
  SNP on Chromosome 12 (Genotype Tissue Expression, rs1805721)
chr5_14820308_A_G_b38: ANKH
  SNP on Chromosome 5 (Genotype Tissue Expression, rs368503)
chr17_58769103_A_G_b38: RAD51C
  SNP on Chromosome 17 (Genotype Tissue Expression, rs62083362)
chr9_129132649_AT_A_b38: CRAT
  SNP on Chromosome 9 (Genotype Tissue Expression, rs36034585)
chr4_39452110_G_C_b38: RPL9
  SNP on Chromosome 4 (Genotype Tissue Expression, rs2608828)
chr11_68950819_G_GTC_b38: IGHMBP2
  SNP on Chromosome 11 (Genotype Tissue Expression, rs10669880)
chr13_112415225_C_A_b38: SPACA7
  SNP on Chromosome 13 (Genotype Tissue Expression, rs6577079)
chr3_52685382_C_A_b38: PBRM1
  SNP on Chromosome 3 (Genotype Tissue Expression, rs1866268)
chr16_78066071_G_A_b38: CLEC3A
  SNP on Chromosome 16 (Genotype Tissue Expression, rs8051243)
chr16_4686315_C_T_b38: MGRN1
  SNP on Chromosome 16 (Genotype Tissue Expression, rs841225)
chr16_4468204_G_A_b38: NMRAL1
  SNP on Chromosome 16 (Genotype Tissue Expression, rs1898737)
chr6_42191394_C_G_b38: MRPS10
  SNP on Chromosome 6 (Genotype Tissue Expression, rs9369346)
chr19_50347277_C_T_b38: KCNC3
  SNP on Chromosome 19 (Genotype Tissue Expression, rs4801830)
chr6_29950214_C_T_b38: HLA-A
  SNP on Chromosome 6 (Genotype Tissue Expression, rs9260375)
chr9_135641276_C_T_b38: GLT6D1
  SNP on Chromosome 9 (Genotype Tissue Expression, rs12684457)
chr16_56359020_C_T_b38: OGFOD1
  SNP on Chromosome 16 (Genotype Tissue Expression, rs2550302)
chr2_15593599_G_C_b38: DDX1
  SNP on Chromosome 2 (Genotype Tissue Expression, rs10169288)
chr16_1844478_T_C_b38: FAHD1
  SNP on Chromosome 16 (Genotype Tissue Expression, rs12599341)
chr12_24851797_C_T_b38: BCAT1
  SNP on Chromosome 12 (Genotype Tissue Expression, rs2353478)
chr20_45797198_C_G_b38: WFDC3, WFDC10B
  SNP on Chromosome 20 (Genotype Tissue Expression, rs6032548)
chr12_52232134_G_T_b38: KRT7
  SNP on Chromosome 12 (Genotype Tissue Expression, rs3809173)
chr16_74652268_G_A_b38: RFWD3
  SNP on Chromosome 16 (Genotype Tissue Expression, rs9923145)
chr8_42156260_T_C_b38: AP3M2
  SNP on Chromosome 8 (Genotype Tissue Expression, rs6474378)
chr2_241627291_T_C_b38: THAP4
  SNP on Chromosome 2 (Genotype Tissue Expression, rs35885576)
chr3_33264871_A_G_b38: UBP1
  SNP on Chromosome 3 (Genotype Tissue Expression, rs7650650)
